ENTPD2 (Homo sapiens): relations recorded in curated interaction databases

ENTPD2 interacts with ACSL3 (BioGRID) [PMID 33961781]; ADGRE5 (BioGRID) [PMID 33961781]; ARF5 (BioGRID) [PMID 33961781]; ARL8B (BioGRID) [PMID 33961781]; ASIC1 (BioGRID) [PMID 33961781]; ASIC4 (BioGRID) [PMID 33961781]; ATP13A1 (BioGRID) [PMID 33961781]; ATP1A3 (BioGRID) [PMID 33961781]; ATP2A1 (BioGRID) [PMID 33961781]; B3GALT4 (BioGRID) [PMID 33961781]; B3GNT2 (BioGRID) [PMID 33961781]; BRICD5 (BioGRID) [PMID 33961781]; BTNL2 (BioGRID) [PMID 33961781]; CD1A (BioGRID) [PMID 33961781]; CD1B (BioGRID) [PMID 33961781]; CERS6 (BioGRID) [PMID 33961781]; CLGN (BioGRID) [PMID 33961781]; CLPTM1 (BioGRID) [PMID 33961781]; CREB1 (BioGRID) [PMID 33961781]; DAD1 (BioGRID) [PMID 33961781]; DCAKD (BioGRID) [PMID 33961781]; DCT (BioGRID) [PMID 33961781]; DNAJB9 (BioGRID) [PMID 33961781]; DNAJC16 (BioGRID) [PMID 33961781]; ECE1 (BioGRID) [PMID 33961781].
ENTPD2 interacts with EIF2B2 (BioGRID) [PMID 33961781]; EIF2B3 (BioGRID) [PMID 33961781]; EIF2B4 (BioGRID) [PMID 33961781]; EIF2B5 (BioGRID) [PMID 33961781]; ELSPBP1 (BioGRID) [PMID 33961781]; EMC7 (BioGRID) [PMID 33961781]; ERMP1 (BioGRID) [PMID 33961781]; EXTL2 (BioGRID) [PMID 33961781]; FAM20B (BioGRID) [PMID 33961781]; FBXO6 (BioGRID) [PMID 32409323]; GHITM (BioGRID) [PMID 33961781]; GLB1L2 (BioGRID) [PMID 33961781]; GLT8D1 (BioGRID) [PMID 33961781]; GOLGA5 (BioGRID) [PMID 33961781]; GPAA1 (BioGRID) [PMID 33961781]; GPR180 (BioGRID) [PMID 33961781]; HFE (BioGRID) [PMID 33961781]; HGSNAT (BioGRID) [PMID 33961781]; HLA-DQA1 (BioGRID) [PMID 33961781]; HLA-DRA (BioGRID) [PMID 33961781]; HLA-DRB1 (BioGRID) [PMID 33961781]; HLA-DRB3 (BioGRID) [PMID 33961781]; HLA-G (BioGRID) [PMID 33961781]; HMBOX1 (IntAct/BioGRID) [PMID 21988832]; HTR1B (BioGRID) [PMID 33961781].
ENTPD2 interacts with HTT (IntAct) [PMID 32814053]; ITFG1 (BioGRID) [PMID 33961781]; ITM2C (BioGRID) [PMID 33961781]; KLK15 (BioGRID) [PMID 33961781]; LGALS1 (BioGRID) [PMID 33961781]; LMAN2L (BioGRID) [PMID 33961781]; MYADM (BioGRID) [PMID 33961781]; NCAPG2 (BioGRID) [PMID 33961781]; NCR1 (BioGRID) [PMID 33961781]; NOMO1 (BioGRID) [PMID 33961781]; OCLN (BioGRID) [PMID 33961781]; OGFOD3 (BioGRID) [PMID 33961781]; OPTN (IntAct) [PMID 32814053]; PBXIP1 (BioGRID) [PMID 33961781]; PCDHB3 (BioGRID) [PMID 33961781]; PDGFRA (BioGRID) [PMID 33961781]; PIGG (BioGRID) [PMID 33961781]; PIGN (BioGRID) [PMID 33961781]; PIGS (BioGRID) [PMID 33961781]; PREB (BioGRID) [PMID 33961781]; PRG2 (BioGRID) [PMID 33961781]; PTDSS2 (BioGRID) [PMID 33961781]; PTPN1 (BioGRID) [PMID 33961781]; RAB13 (BioGRID) [PMID 33961781]; RAB18 (BioGRID) [PMID 33961781].
ENTPD2 interacts with RAB25 (BioGRID) [PMID 33961781]; RHEB (BioGRID) [PMID 33961781]; SAAL1 (BioGRID) [PMID 33961781]; SDF2L1 (BioGRID) [PMID 33961781]; SEC61A2 (BioGRID) [PMID 33961781]; SFTPC (BioGRID) [PMID 33961781]; SGCB (BioGRID) [PMID 33961781]; SLC38A5 (BioGRID) [PMID 33961781]; SLC39A11 (BioGRID) [PMID 33961781]; SLURP1 (BioGRID) [PMID 33961781]; SPPL2B (BioGRID) [PMID 33961781]; STIM1 (BioGRID) [PMID 33961781]; STX7 (HPRD) [PMID 11591653]; TEX264 (BioGRID) [PMID 33961781]; TGFBR1 (BioGRID) [PMID 33961781]; TMCO1 (BioGRID) [PMID 33961781]; TMEM106A (BioGRID) [PMID 33961781]; TMEM201 (BioGRID) [PMID 33961781]; TMEM87A (BioGRID) [PMID 33961781]; TOP3B (BioGRID) [PMID 35748872].